Organism: Schizosaccharomyces pombe
Source: PomBase single-locus phenotype annotations

Genes whose perturbation gives this phenotype (4):
- vps17 (retromer complex subunit Vps17): vps17delta (deletion, microscopy) PMID:15189449
- vps33 (tethering complex ATP-binding subunit VPS33): vps33delta (deletion, cell growth assay) PMID:12868054
- vps5 (retromer complex subunit Vps5): vps5delta (deletion, microscopy) PMID:15189449
- ypt7 (GTPase Ypt7): ypt7delta (deletion, microscopy) PMID:15300681

Phenotype: abnormal vacuole fusion during cellular hypotonic response
A cellular process phenotype observed in the vegetative growth phase of the life cycle in which vacuole fusion is abnormal during a cellular response to a hypotonic environment.
Identifier: FYPO:0004483
Synonyms: abnormal homotypic vacuole fusion during cellular hypotonic response; abnormal vacuole fusion during cellular hypotonic response during vegetative growth; abnormal vacuole fusion during hypotonic stress; abnormal vacuole fusion, non-autophagic, during cellular hypotonic response
Parent terms: is a abnormal vacuole fusion during vegetative growth
